Organism: Danio rerio
Source: Gene Ontology annotations
Aspect: biological process
Evidence codes: IEA electronic annotation; IGI genetic interaction; IMP mutant phenotype

Genes annotated directly (4):
- tcf7 (transcription factor 7): involved in, IEA
- tcf7l1a (transcription factor 7 like 1a): acts upstream of or within, IGI with ZFIN:ZDB-MRPHLNO-050308-11, ZFIN:ZDB-MRPHLNO-060705-5 PMID:23707897; IMP PMID:23707897 | involved in, IEA
- tcf7l1b (transcription factor 7 like 1b): acts upstream of or within, IGI with ZFIN:ZDB-MRPHLNO-050308-11, ZFIN:ZDB-MRPHLNO-060705-5 PMID:23707897; IMP PMID:23707897 | involved in, IEA
- tcf7l2 (transcription factor 7 like 2): involved in, IEA

GO term: endothelial cell fate specification
The process involved in the specification of identity of an endothelial cell. Once specification has taken place, a cell will be committed to differentiate down a specific pathway if left in its normal environment.
Identifier: GO:0060847
Parent terms: is a cell fate specification; part of endothelial cell fate commitment
